# response to ultrasound

Organism: Sus scrofa
Source: Gene Ontology annotations
Aspect: biological process
Evidence codes: IEA electronic annotation

Any process that results in a change in state or activity of a cell or an organism (in terms of movement, secretion, enzyme production, gene expression, etc.) as a result of an ultrasonic stimulus.

Genes annotated directly (1):
- KCNK4 (potassium two pore domain channel subfamily K member 4): involved in, IEA

Identifier: GO:1990478
Parent terms: is a response to mechanical stimulus
